# positive regulation of defense response

Organism: Drosophila melanogaster
Source: Gene Ontology annotations
Aspect: biological process
Evidence codes: IEA electronic annotation

Any process that activates or increases the frequency, rate or extent of a defense response.

Genes annotated directly (3):
- Ttc1 (Tetratricopeptide repeat domain 1): involved in, IEA
- foxo (forkhead box, sub-group O): involved in, IEA
- pll (pelle): involved in, IEA

Further genes annotated to more specific terms (140):
GNBP2, spz5, Hayan, Nsun5, CG9733, Toll-7, Sp7, DMAP1, bsk, htl, Su(var)2-10, cGlr2, IKKepsilon, Gbp1, ben, lncRNA:Vinr, PGRP-LA, CG3700, PDCD-5, sphe, Ptip, Ntf-2, RluA-2, key, snoRNA:U3:9B,
CG1299, akirin, Dif, Tl, CG13994, btl, psh, pnr, spz, betaCOP, GILT1, SPE, grass, Ubc7, senju, Traf6, Dredd, Sec31, kay, GNBP3, Fadd, Jra, vvl, ush, EMRE,
Npc2a, CNT2, velo, Uba3, modSP, Sumo, Hat1, mop, tub, eff, Mt2, kug, Parp1, UbcE2M, ac, Tab2, Crag, PGRP-LE, lncRNA:CR33942, HBS1, Mmp2, Tehao, LUBEL, Npc2e, CG4927,
DptA, mtd, Dcr-2, Ubc4, cGlr1, aub, Pitslre, Uba2, LanB1, Doa, Pvf2, Diap2, eIF3f1, Rassf, Pli, Hr78, ECSIT, Spt6, IKKbeta, dgrn, Pp1alpha-96A, Charon, CG4968, teq, cactin,
lwr, Etl1, Herc4, smog, Dro, CG32795, Ide, CG42830, PGRP-SA, Npc2h, sick, Uev1A, Myd88, Sting, CG30371, hyd, CG4325, hep, GNBP1, Kots, CG30375, mir-308, bnl, imd, wisp,
Rel, CG42359, dl, hemo, GILT2, DPCoAC, Aos1, PGRP-LC, Tak1, lola, Gprk2, MED25, PGRP-SD, cad, CG8046

Identifier: GO:0031349
Synonyms: up regulation of defense response; up-regulation of defense response; upregulation of defense response
Parent terms: is a regulation of defense response; is a positive regulation of response to stimulus
Regulates: positively regulates defense response
Child terms with annotated genes: positive regulation of antimicrobial humoral response (60); positive regulation of innate immune response (97); positive regulation of defense response to bacterium (54)
